Organism: Canis lupus familiaris
Source: miRDB v6.0
Method: targets predicted by MirTarget, scored from 50 to 100; a score above 80 is most likely real

Predicted targets, score 80 to 90 (105):
ACSL4, ACTR2, ADGRL1, AKAP17B, AMOTL1, ARHGAP12, ARHGAP19, ARIH1, ARPIN, ATF6, ATG14, ATP7A, ATXN1L, AWAT1, BTLA, CAPN6, CAPZA2, CASQ2, CCND2, CDC27, CDCA4, CNOT6L, COL12A1, CREBRF, CUL2,
CYP4A37, CYP4A38, DESI1, DNAJB4, ELL, EPHA7, FBXO21, FBXW7, FNTA, G2E3, GABARAPL1, GPATCH8, GRM7, HSPE1, IKBKB, IL31RA, ISLR, KANK1, KIF21A, LOC102153191, LOC102156157, LOC491890, LRP6, LRRN3, MAP2K1,
MAP7, MDN1, MED26, MYBL1, MYT1L, NEK10, NFE2L1, NRBP1, PAFAH1B1, PDZD8, PELI3, PIK3R1, PIKFYVE, PKDCC, PLEKHA5, POLR3F, PPM1E, PPP1R2, PPP2R5C, PTPRB, RAB9A, RBBP6, RBM6, RFX3, RNF144B,
SEH1L, SEL1L3, SETD3, SGK1, SIPA1L2, SKI, SLC10A6, SLC13A3, SLC20A2, SLC25A37, SLC36A1, SLIT2, SON, ST8SIA3, STEAP3, STXBP5, SYT4, TLK1, TMEM245, TMEM74B, TRIM59, TRUB1, UBFD1, VAPB, WIPI2,
WNT7A, XKR8, YWHAH, ZBTB39, ZNF367

Predicted targets, score 90 to 100 (45):
AHCYL2, AKT3, APLN, ARL2, ARL3, ASH1L, BTRC, C10H2orf42, CAPS2, CPEB2, CYP26B1, DCLK1, DCP1A, DDX3X, FAM89B, GLYATL3, HSPA4L, IPO7, KIF5C, LAMP2, MGAT4A, MYLK, NAPG, NFRKB, PISD,
PLA2G15, PTPN4, RASGEF1B, RNF10, SALL1, SBNO1, SLC12A2, SLC6A11, SMAD7, SREK1, ST6GALNAC5, STK33, STOX2, TRMT9B, UBE4B, USP25, VEGFA, WEE1, XPO7, ZNF622

Transcript models since retired from RefSeq, score 80 or more (290):
XM_003432101, XM_003432525, XM_003433204, XM_003433309, XM_005615335, XM_005615498, XM_005615653, XM_005615681, XM_005615890, XM_005615893, XM_005615894, XM_005615897, XM_005615900, XM_005615908, XM_005615911, XM_005615912, XM_005615913, XM_005615917, XM_005616902, XM_005617396, XM_005617587, XM_005618244, XM_005618264, XM_005618278, XM_005618816,
XM_005618865, XM_005619549, XM_005620606, XM_005621177, XM_005621412, XM_005622125, XM_005622592, XM_005622595, XM_005623202, XM_005623558, XM_005623820, XM_005623821, XM_005623882, XM_005623884, XM_005624145, XM_005624269, XM_005624270, XM_005624392, XM_005624393, XM_005624394, XM_005624395, XM_005624950, XM_005625638, XM_005626192, XM_005627658,
XM_005628258, XM_005628259, XM_005628260, XM_005628261, XM_005628262, XM_005628263, XM_005628451, XM_005629339, XM_005629792, XM_005629913, XM_005629914, XM_005630002, XM_005630004, XM_005630085, XM_005630088, XM_005630572, XM_005631149, XM_005631824, XM_005631906, XM_005631912, XM_005631914, XM_005631915, XM_005632519, XM_005632736, XM_005633346,
XM_005633348, XM_005633635, XM_005633847, XM_005634272, XM_005634273, XM_005634274, XM_005634342, XM_005634343, XM_005634344, XM_005634464, XM_005634742, XM_005634939, XM_005636015, XM_005636016, XM_005636478, XM_005636808, XM_005636809, XM_005637087, XM_005637186, XM_005637867, XM_005638026, XM_005638069, XM_005638070, XM_005638071, XM_005638157,
XM_005638678, XM_005638688, XM_005638873, XM_005639115, XM_005639480, XM_005639481, XM_005639863, XM_005640148, XM_005640594, XM_005640990, XM_005641187, XM_005641188, XM_005641189, XM_005641357, XM_005641698, XM_014106573, XM_014106760, XM_014107129, XM_014107258, XM_014107259, XM_014107260, XM_014107261, XM_014107301, XM_014107302, XM_014107715,
XM_014107716, XM_014107717, XM_014107718, XM_014107719, XM_014107737, XM_014107920, XM_014107922, XM_014107923, XM_014108408, XM_014108409, XM_014108410, XM_014108411, XM_014108412, XM_014108413, XM_014108426, XM_014108431, XM_014108662, XM_014108786, XM_014108790, XM_014108794, XM_014108914, XM_014108915, XM_014108916, XM_014108917, XM_014108918,
XM_014109365, XM_014109999, XM_014110631, XM_014110910, XM_014111205, XM_014111316, XM_014111406, XM_014111562, XM_014111644, XM_014111645, XM_014111668, XM_014111669, XM_014111670, XM_014111671, XM_014111672, XM_014111761, XM_014111762, XM_014111763, XM_014111764, XM_014111852, XM_014111854, XM_014112266, XM_014112275, XM_014112320, XM_014112322,
XM_014112323, XM_014112324, XM_014112325, XM_014112326, XM_014112327, XM_014112328, XM_014112600, XM_014112601, XM_014112602, XM_014112603, XM_014112604, XM_014112605, XM_014112606, XM_014112608, XM_014112654, XM_014112744, XM_014112763, XM_014112764, XM_014112765, XM_014112788, XM_014113312, XM_014113708, XM_014114537, XM_014114539, XM_014114540,
XM_014114541, XM_014115029, XM_014115135, XM_014115182, XM_014115248, XM_014115336, XM_014115338, XM_014115484, XM_014115598, XM_014115813, XM_014115995, XM_014116162, XM_014116179, XM_014116240, XM_014116241, XM_014116492, XM_014116517, XM_014116518, XM_014117234, XM_014117235, XM_014117236, XM_014117237, XM_014117238, XM_014117240, XM_014117591,
XM_014117728, XM_014117758, XM_014117761, XM_014117767, XM_014117768, XM_014118001, XM_014118118, XM_014118119, XM_014118253, XM_014119427, XM_014119542, XM_014119612, XM_014119640, XM_014120062, XM_014120063, XM_014120355, XM_014120356, XM_014120357, XM_014120358, XM_014120359, XM_014120360, XM_014120361, XM_014120561, XM_014120778, XM_014121080,
XM_014121081, XM_014121377, XM_014121426, XM_014121499, XM_014121500, XM_014121681, XM_014121983, XM_014122111, XM_014122293, XM_014122616, XM_014122617, XM_531700, XM_535985, XM_536048, XM_537487, XM_539446, XM_541002, XM_541005, XM_541303, XM_542722, XM_543825, XM_544207, XM_545359, XM_546292, XM_546398,
XM_546411, XM_547496, XM_547974, XM_549155, XM_844699, XM_845248, XM_846280, XM_846955, XM_847417, XM_848173, XM_848200, XM_848443, XM_850778, XM_857278, XM_859534

microRNA: cfa-miR-15a
